Transcription factor: HINFP (histone H4 transcription factor)
Species: Homo sapiens
Database: ChEA3, ReMap ChIP-seq library
Content: genes near the strongest ChIP-seq peaks of the factor, merged over experiments

Putative targets (1444):
ZNF512, SUPT7L, SLC4A1AP, GPN1, CCDC121, LINC01460, BHLHE40-AS1, MRPL33, BHLHE40, GPR42, PTP4A2, TRIB3, LINC00881, GDF15, PAPPA-AS1, LINC00880, RNU7-181P, ANKRD33, RN7SL668P, MIR3189, MIR5194, FFAR3, CD22, LINC01485, MIR5196,
FFAR1, FAM89A, RTN4, C2CD2L, DPAGT1, RN7SL66P, RNU6-560P, NHLH1, LINC00656, CLEC11A, LINC02029, SHANK1, LINC01531, H2AX, CYRIB, STAT2, SCARB1, UQCC5, RNY4P16, H4C11, SCARNA16, MIR6516, NT5DC2, APOF, RNY3P11,
IL23A, PAN2, HES7, COPA, NCSTN, IFITM3, RNU7-40P, H4C2, MAG, C10orf95, TXNDC2, SLC68A1, SNHG20, SEC14L1, LINC01768, RAC2, LRRC25, NRSN2-AS1, MIR99B, MIRLET7E, MIR125A, SPACA6, SPACA6-AS1, FAM174B, RGS9BP,
H4C12, C10orf95-AS1, ANKRD27, DSCAML1, H4C5, LINC01484, SHLD1, LINC01132, ADAMTS14, NRSN2, CCDC9, H3C2, H4C1, BBC3, H3C1, H4C9, H2BC14, ALOXE3, H2BC7, H2AC7, H2AC14, H2AC4, AMN1, HINFP, HMBS,
H1-1, H3C4, LINC00243, FTH1, BEST1, RNA5SP478, SEMA4B, SLC6A6, VARS1, LSM2, LINC00607, GTPBP3, ANO8, PCED1B-AS1, H2BC12, MED15, KLHL22, H2AC12, MIR3143, MIR4309, OPLAH, MIR3190, H3C10, MIR6846, H4C4,
VMP1, RFK, H2AC11, PTRH2, H2BC15, TKT, H2BC11, OVAAL, ANGPTL4, H2AC13, LRRC61, MAP1LC3B2, H2AC15, H2BC13, ACTR3C, LINC02323, CARD8, CARD8-AS1, USP48, MIR7-3HG, MIR7-3, TULP2, ATIC, NUCB1, RNU6-927P,
SMPD5, MIR223, NUDT19, CYB561, PGPEP1, HSPA1L, RN7SL812P, ACVRL1, HSPA1A, ZBED10P, LINC00885, H2BC3, PPP1R15A, ZNF217, TNFAIP3, LAPTM5, H3C3, H2BC8, ZMYND8, ABHD5, H2AC8, EVI5, VAPA, RN7SL346P, RNU6-1243P,
XXYLT1-AS2, GMPR, CNPY2, GPSM3, FXYD2, LINC02868, RNA5SP124, RN7SL36P, LDLRAD2, FEM1A, IFITM1, CTDSP1, B4GALNT4, MTIF2, LINC00173, LINC01270, ACBD5, RNF40, PPP6C, SOD1, CHCHD4, TMEM43, UNK, H4C8, HM13-AS1,
TBC1D31, EPB41L5, ZNF891, ZNF10, CHAC1, HIRIP3, UVRAG, ZNF114, DERL1, MIR4738, ZNF792, PCBP1-AS1, MCCC2, RESF1, ANO10, KRTAP10-6, KRTAP10-4, SLC34A1, TYW2, INO80E, H3-3B, ABHD8, CFAP119, H4C3, LASP1,
COQ10B, RNU6-856P, RNU6-1114P, AMIGO2, SLC25A6, ZNF213, TH2LCRR, DDA1, PCED1B, LINC02288, NPAS4, RNA5SP404, RN7SL284P, ZNF213-AS1, GTPBP2, SEC14L6, HLA-DMA, BRD2, DYNC2I1, CNN1, PPP1R9B, PBX2, MAD2L1BP, RARRES2, ABT1,
EXOSC4, MIR26B, CBLB, SLC25A21-AS1, MAP1LC3B, PLEKHA4, LINC02068, MIR4645, GCN1, MRPL48, LINC00106, REEP5, MIR146B, LINC01413, DCTN4, SFT2D2, ECSIT, VWA7, HAMP, GSN-AS1, H1-6, ZNF770, DNAJC7, MCCD1, GCNT1,
ZKSCAN3, SLC25A21, ZSCAN31, MIR6883, ZNF34, AP2S1, CLDN10, RN7SL395P, SYF2, ATP6V0A2, LINC02577, PTK2, CIB1, GDPGP1, RPLP0, MIR6847, CYB5R4, PXN-AS1, RNY1P9, EDARADD, RNU5F-1, HSPA1B, RNU5D-1, MIR5047, MIR3064,
CEP95, MAPK1, POLG2, AGER, THUMPD1, VSIG10L, RAP1GAP, MIR6850, FBXO31, H3C6, HMOX1, RPL8, CPLANE2, PUM1, C12orf76, MED13, DDX5, RNU6-1029P, RABEPK, LINC02570, ATF7IP2, H2BC10, KIAA1586, TXNIP, RNU5E-10P,
CELF1, KBTBD4, NUP62, IL4I1, ATF5, MIR4751, PTPMT1, IL22RA2, NAV2-AS3, NDUFS3, SNORD117, LINC01011, NQO2, MTMR6, NUP58, TLR5, H3C8, TMEM270, MIR6833, KRTAP10-7, KCNN4, LINC01816, MIR4999, BCL2L13, ATP6V1E1,
H1-2, ASMTL-AS1, RNU6-384P, LINC00896, DRG2, RNF5, SLC11A1, RHOBTB3, RN7SL563P, GPAA1, AGPAT1, RN7SKP249, MIR3922, SNHG32, CUEDC2, ZNF7, RAB11B, PCBP1, MKNK2, IL4, RNU7-23P, ZC3HAV1, CCNI, IFITM2, SERPINB6,
PTK7, SREBF1, ZNF517, NXF3, HFE, IL13, SNORD48, KLHDC4, SNORD84, TRIM56, HPCAL1, RNU5B-3P, RAB11B-AS1, RNU7-12P, SEC14L4, RN7SL789P, MIAT, DCAF4, DDX39B-AS1, DPF1, DDX39B, SPINT2, GSTP1, UBE2I, HM13,
ZNF205, RN7SL491P, LINC01354, BMF-AS1, DRC10, TPCN1, SRSF5, RIPPLY2, GET1, SNORD3J, HNRNPF, H2BC4, ID3, MAPKAPK3, LMO2, ZNF692, EGLN3-AS1, RNA5SP236, ATP6V1G2-DDX39B, NFKBIL1, H2AC6, MXD1, CS, LINC01585, CISH,
TFPT, ZNF672, MIR3137, CREB3L3, PRPF31, SNRNP27, MIR4698, UBA6-DT, UBA6, RN7SL513P, BLOC1S4, CTSL, CNOT3, RN7SL153P, HMGN1, MIR320B1, MOCS1, HBG1, BGLT3, KANK3, CILP, WSCD2, SSC4D, ZP3, MPST,
HBD, ATP6V1G2, LINC01988, TST, SNORD52, MIR6721, ELOF1, PKN1, TFIP11, LINC02255, ZNF627, KRTAP10-5, DDIT4-AS1, SSTR3, NKIRAS2, MGAT4B, DLG5, SAPCD1-AS1, TRUB2, COQ4, ASPRV1, PDIK1L, KIF2C, MIR1469, RNF187,
DLG5-AS1, TLK1, INAFM1, SQSTM1, PHKG2, DHX40, NDUFS8, MIR7113, MIR4691, SP1, COMMD5, TCIRG1, SSBP4, BCAS4, IRF2BPL, RNU6ATAC16P, ZSWIM7, SYCE2, GCDH, RNU6-686P, NAA38, CHD3, DDX56, LINC01993, MIR3163,
RNA5SP449, SERPINB1, MIR1182, RNU4-13P, RN7SL652P, TTC19, FAM180B, YOD1, C1orf116, PFKFB2, CYB5D1, EIF5, SNORA28, POU6F1, DAZAP2, FHL2, HS1BP3-IT1, CRYBA4, MESP2, DDIT4, RNA5SP463, LRRC8E, MAP2K7, MIR548AC, MATN4,
RBPJL, RAB3IL1, MIR6791, C3, SGCA, PRR36, MIR5695, MMP15, CATIP-AS1, RPL23, OSBPL10, HEMGN, MIR4666A, PIAS1, PECAM1, GPR108, LINC02457, IFT56, ODAD1, EMP3, TSLIG3B, PNPLA6, IGSF23, LINC02517, RN7SL833P,
GID4, ATPAF2, PPM1E, IGSF3, TRIP10, LINC01778, MIR3202-1, ANKRD9, FZD5, C3orf86P, ANKRD60, MPND, CD58, RN7SL203P, DMXL2, STAP2, TMEM214, SNORA21, MICB, KCTD17, H2BC6, MFGE8, VSIG4, IFITM5, SMIM3,
ZNF252P-AS1, ABALON, GALNTL5, LMOD1, H1-3, FGD6, ALDH3B1, STT3A-AS1, CHEK1, RN7SL149P, VIL1, CLPX, RNA5SP450, TIMM17A, HEY1, LINC01607, RBCK1, NR2F2-AS1, SSX2IP, VEZT, EMC3, TMEM88, VAV1, KCNH2, NOS3,
SAPCD1, LINC01754, EGFL8, RMI2, SNORA21B, CYTH4, RICTOR, STT3A, ZSCAN10, RNU6-273P, HPS1, CIMIP4, RSPH9, LINC00677, TNFAIP2, HBB, CAMSAP3, NOTCH4, C6orf62, BAIAP3, KLF1, E2F2, SIGLEC11, LINC02543, RPL5,
RSPH14, RAB36, NR2F2, HCG20, CLHC1, TBX1, MIR4740, BAHCC1, MAP2K2, HSPB1, CRYBB1, RN7SL32P, ATG16L1, PLAAT2, PLAAT4, PC, PDE7A, PRF1, IGLV4-69, STAT5B, HAS1, C17orf113, DDX39A, KRTAP10-8, CPNE5,
CDH24, C14orf119, MCPH1-AS1, AGPAT5, MIR4659A, GP1BB, SF3B1, H3C7, H4C7, H4C6, H2BC9, RPS27A, LINC01344, RNU6-152P, ARHGAP26-IT1, RN7SL470P, H2BC26, CAPN2, TMEM120B, OTUD5, SAMD14, GALK1, BCR, H2AC25, RPL32,
NPC1L1, IER3, IER3-AS1, RN7SL353P, GPR4, OPA3, ACIN1, FLOT1, MIR6753, MIR5188, RN7SKP214, NAV1, SH2D3A, AGRN, MIR4522, WSB1, PTCD2, MYLK4, WRNIP1, MRPL2, CUL7, MRPS28, TICAM1, MIR6881, CATIP-AS2,
PIM2, BMF, CANT1, LGALS3BP, ADARB1, RNU6-722P, BCL2L1, UNC93B1, FARSA-AS1, LYST, NUCB1-AS1, MRPS27, PER1, BTN3A2, PGGHG, MRFAP1L1, SNORA7A, TOP3B, CATIP, PDE12, BTN2A2, PFN3, ETFB, MMD, ASH2L,
RNU6-988P, VTI1B, RNA5SP386, VPS11, ARL4A, RNU4-42P, CRAT, DOLPP1, PTPA, RN7SL215P, ARF4-AS1, C10orf71-AS1, C10orf71, BRWD1, SLC2A1, SLC2A1-DT, POLH-AS1, C19orf25, APC2, SP7, RPS15, CLEC4OP, UCA1-AS1, UCA1, STK11,
LINC00926, AQR, RN7SL862P, RXRB, COL11A2, RNY4P10, SLC39A7, HSD17B8, MIR219A1, RING1, TMED4, TMEM265, TMSB4X, ARF4, MIR1229, CCDC124, ACTR1A, HJV, NENF, SPATA9, CX3CR1, FARSA, GPATCH1, RGS14, DUSP10,
SRRD, PLEKHF1, HPS4, ACP5, ADGRG3, DRC7, RNU7-85P, DPF3, ZNF251, TAOK2, C1QTNF4, CXCL2, SH3BP5L, PPP1R14A, RDH13, EPS8L1, PTGER1, GP6, MIR3124, NEBL, BRWD1-AS1, MIR422A, GIPC1, C9orf50, NTMT1,
NEBL-AS1, ASB6, FAM3A, RN7SL697P, IKBKG, UBC, CYC1, HMGA1P4, SET, PKN3, IRAK1, MIR718, DYNC2I2, ZDHHC19, GRK6, CLDND2, SLC51A, TSR3, GNPTG, ANP32B, LINC01234, ETS2, LINC01348, RPS7, COLEC11,
LENG1, MRPL51, SCARNA10, GAPDH, PTGES, CYP11A1, NDUFA3, NCAPD2, RAB6A, OSCAR, MIR4420, RASD2, DNASE2, SUMO3, UBE2G2, LINC01424, RNASEH1, SUFU, SOCS1, RNASEH1-DT, PRRG2, DLL4, RN7SKP91, MESP1, FZD4,
LINC02022, CALR, SOX12, ISY1-RAB43, RAB43, EID2, EID2B, DLL3, SELENOV, SGK1, JUP, ISY1, SAT2, FXR2, SOX15, SHBG, TMEM187, FAAP20, PRKCZ-AS1, SKI, RNF139-DT, PRRT3, SBNO2, BRWD1-AS2, RNF139,
FANCD2, ODF1, SERPINE1, MPDU1, BTBD2, LINC01476, ALOX12, SNORD21, HCFC1, TUBA4A, GLB1L, STK16, TUBA4B, DNAJB2, DNAJC8, NMNAT1, RGCC, CENPS-CORT, MRPL16, ATXN2, GALM, CDK5RAP1, PSMC3, LINC01535, ALAD,
VCF2, COA5, ARID4A, WIPF2, MISO1, ZNF549, ZSCAN25, POLDIP3, AFG1L, SNX13, QPCTL, NNT, ZNRF2, MICA, SLIRP-OT1, CDC37L1, DHRSX, LZIC, HGH1, PNKD, LINC00467, POLR2M, FMC1-LUC7L2, ASB1, SMARCC1,
ATG10, PCMTD1, PRR13, ASCC2, RBM18, MRPS34, COPS7B, PPP1R3D, TMEM116, CEBPD, ZNF324, SIDT2, MTIF3, ZNF528-AS1, TIPARP-AS1, OGG1, BARHL1, SF3B5, ZNF821, HNRNPD, FBXW2, FKBP4, ATOX1, DENND6A-DT, FASTKD5,
LINC01675, ZNF579, H1-10, TRIM52, ARMCX5-GPRASP2, MRPS14, ZNF552, ZNF181, KYAT3, TRAPPC4, EXD2, FOXA1, ADHFE1, EPOR, STAG2, SUPT5H, LINC02247, PPM1B, TMEM268, RBMXL1, UNC50, PDCD10, LEO1, DNAJC17, PSD,
COG8, STRIP1, HOXB9, NAPRT, MIR4766, UBE2T, ARVCF, NOP10, WRAP53, SMIM26, UBA5, TMEM128, TMEM102, GRPEL2, TSLIG1, QTRT1, PKIA, MTPN, ALDH2, MIR6073, VPS33A, PVALEF, SNRPD2, DENND6A, MRPL46,
MED11, CDC37L1-DT, SMIM12, NEURL4, PIP5KL1, EME2, CSTF1, CENPA, ZNF180, LINC02575, CDC42SE1, UQCRC2, FBXO36, NUDT5, RAD51-AS1, SLC35F6, TRAF6, MTG2, BUD31, LINC00540, PTPDC1, PIP4K2C, CDC123, HNRNPM, LRWD1,
NRG2, NME4, CMPK1, SLC2A8, ANXA6, FAM204A, CPNE4, CCDC157, ART5, PDAP1, GUCD1, UFSP2, MTR, POFUT3, CR1L, MFAP1, ANKZF1, KATNA1, MRPS11, NVL, STAM, TPRKB, ST3GAL5-AS1, SHROOM1, CEBPG,
VPS37B, SERPINB9P1, AURKA, LDHA, MAPRE1, ZYX, DCAF13, GFOD2, ZNF528, TRIM52-AS1, ZNF649, UBE2D1, SNRPF, TCTN1, RIC8B, ZSCAN30, CCS, GTF2H3, SF3A2, TK2, MAP2K3, CALCOCO1, PEMT, SLC39A6, H2AC20,
CCDC87, DPY30, LINC02901, P4HB, LYPLA1, STX17-AS1, ST3GAL2, AKAP9, TOLLIP-DT, SELENOH, TEX51, TMEM181, ZHX2, THAP7, THOC1, TRMT10B, IL34, TANGO2, B3GALT4, CD99L2, AMZ2, ATG9A, ALKBH4, RNU6-1300P, MAFTRR,
CMTM3, CKLF, RNVU1-21, KRTCAP2, CAMK2N1, NDUFB7, ROGDI, MIX23, MCU, BCAR3, EIF2B1, ABCA15P, AAMP, TOMM20L, EMC9, PPDPF, ANKRD13A, CFAP96, LSM8, ERP29, KBTBD8, HIP1, GABPB2, BMS1, CNPY3,
STX17, SPINDOC, C3AR1, HNRNPUL1, CKLF-CMTM1, ETFDH, ATRN, CEP57L1, CTR9, LRR1, ECI1, ARMC6, ATXN2-AS, BEND6, GALNT11, LAMTOR5, CUL9, ABI1, CMC1, PRIMPOL, KLF4, MIR3175, NUDCD3, KIF17, CNBD2,
MIR141, H2BC21, METTL14, AP1G1, PIGX, C5orf15, MRS2, SLC25A53, CREM, RPL23A, ELP2, PRKAR2A-AS1, GNG5, MRPL42, GLB1L2, TENT4A, NUTM1, MON1A, TBL1X, PAK1, ENY2, ASXL1, GSR, GPC5, TSSC4,
RNVU1-6, NIP7, DHCR24, CAPN10-DT, DPH6-DT, ZNF32, DPH6, IGF2BP3, TLNRD1, AP1S1, FAM120AOS, VAMP3, RNF2, RRM2B, LAMP1, HTR5A, MAP7D1, PDK3, ZNF518A, MRPS35, CAPN10, H2AZ2-DT, KRT19, TARBP2, USP3,
ARMH4, LINC01287, MBOAT7, DUSP5, COG2, PSMA3-AS1, ZNF530, NELFE, PRMT6, TRIM3, DVL3, ZNF678, NOLC1, TMEM160, CHCHD3, RMC1, TRAPPC3, WASL, LINC01124, TOLLIP, IL6ST, RCAN3, PRKAG1, ZNF221, UBOX5,
MYO10, OXSR1, UBLCP1, RPS16, CRADD, TTC6, NUDCD1, NDUFA6-DT, MRRF, MVK, ZFYVE27, NT5DC1, HDAC1, SKIC2, POU6F2-AS2, DDX19B, SUGP2, KDM3A, ELL2, LYL1, SLTM, NRROS, B9D2, CASP3, CD46,
PABPC1L, TSEN34, NDUFA6, FGFR4, RPS29, RNU12, TEC, BCKDHB, RPS17, ZNF326, TBX18, ULBP2, CSGALNACT2, MDH1, C4orf46, MFHAS1, USP38, KAT7, RBBP4, SLC22A15, RPS25, ACVR2A, TXLNA, TENT5C, ATG101,
FOXP1, RSRC1, AUH, LINC02558, TCERG1, CASP6, RNU1-108P, NIFK-AS1, PDCD6IP, TIMELESS, CDK5RAP2, GPT2, VDAC2, CDC42EP2, FIP1L1, SHOX2, MBD5, RPUSD1, SUMO2, PIGN, CENPS, GZF1, RAG1, RAET1L, SIAH2,
KIAA1958, MROH8, MMAB, CTU1, GMPPB, ZSCAN9, STAM-DT, THEM6, SERPINI1, SLC25A32, SNW1, PDLIM7, NDC1, STX1A, MTCH1, STAU1, USP5, ST3GAL5, CCDC107, RMDN3, YTHDF2, NUDT15, COPS9, CLASP1, BRD7,
WNK4, ARMCX5, GCSH, AARS1, NR4A2, ZC3H7A, MIR6515, FLNC, CNPPD1, STX2, USP42, RBM12B, SF3A1, NELFB, NDUFA13, LINC00659, SPRING1, CXXC1, RAD51, POLR3A, LINC01134, PNMT, PAXIP1-DT, DENND2C, SCOC-AS1,
SIN3A, CHP1, CDCA3, TINF2, IGLV1-40, TSC22D3, GRIK4, CCDC137, KLK8, FAM193B, TRIM24, KLF6, ZFYVE19, DIP2A, THAP7-AS1, RAP2C-AS1, KISS1R, METTL23, PELATON, LINC01888, TRIM46, CMTR2, SKIL, SESN1, THOP1,
GATA6, TSSK6, PRKAR2A, RELCH, ZCCHC24, ZHX1-C8orf76, CDK2AP2, ZNF57, GXYLT1, RBM12B-AS1, JMJD6, MIR760, TMEM168, ZNF623, CEP170B, LMTK1, ZMAT3, UBR5-DT, TGIF1, TRAPPC9, C1orf174, BNIP1, SS18L2, SNORA80D, ZBED8L,
MICU2, MEN1, NNT-AS1, RNFT2, EXD1, SP5, SPMIP4, LINC01719, SNRPD3, RNU11, JMJD1C-AS1, SMARCB1, GRTP1, NMT1, ZNF428, HPN, CHMP3, ZNF248, NDUFB1, TIGD6, VMA22, H2AZ2, HMGXB3, COX20, CPSF2,
DDX23, RCOR3, POLR1B, LIMA1, ESD, ARAP3, BEX1, ZYG11B, CCDC152, MIR200C, NUP43, SEPTIN9, NFE4, ZNF862, MAP3K12, ZNF629, EPHA10, NECAB3, PSEN1
